Human enterovirus C104 VP4
Homo sapiens, Enrichr library Virus-Host PPI P-HIPSTer 2020

Set type: human proteins that interact, or are predicted to interact, with a virus or viral protein
Resource: http://phipster.org/

Genes (16):
CMAS ATM ACTA1 STAT3 UBD SQSTM1 UBC ACTB RAD23B GRB2 EGFR NMT1 SUMO1 B2M SRC STAT1
